Organism: Homo sapiens
Source: Harmonizome dataset Reactome Pathways 2014
Set type: pathway

Genes (32):
ACER1, ACER2, ACER3, CERS1, CERS2, CERS3, CERS4, CERS5, CERS6, CERT1, CSNK1G2, DEGS1, DEGS2, KDSR, OSBP, PLPP1, PLPP2, PLPP3, PPM1L, PRKD1, SGMS1, SGMS2, SGPL1, SGPP1, SGPP2,
SPHK1, SPHK2, SPTLC1, SPTLC2, SPTLC3, VAPA, VAPB

Gene list: Sphingolipid de novo biosynthesis
Link: http://www.reactome.org/PathwayBrowser/#/R-HSA-1660661
